Organism: Homo sapiens
Source: Human Phenotype Ontology gene annotations

Genes with this phenotype in their diseases (1):
- POLA1 (DNA polymerase alpha 1, catalytic subunit): X-linked intellectual disability, van Esch type (OMIM:301030, 1/9)

Phenotype: Unilateral vocal cord paralysis
A loss of the ability to move the vocal fold on one side.
Identifier: HP:0008757
Synonyms: Unilateral paralysis of the vocal cord
Parent terms: is a Vocal cord paralysis
